Organism: Mus musculus
Source: MSigDB 2026.2.Mm, Reactome pathways

Members (142):
- Alyref (Aly/REF export factor)
- Casc3 (exon junction complex subunit)
- Cdc40 (cell division cycle 40)
- Cherp (calcium homeostasis endoplasmic reticulum protein)
- Chtop (chromatin target of PRMT1)
- Clp1 (CLP1, cleavage and polyadenylation factor I subunit)
- Cpsf1 (cleavage and polyadenylation specific factor 1)
- Cpsf2 (cleavage and polyadenylation specific factor 2)
- Cpsf3 (cleavage and polyadenylation specificity factor 3)
- Cpsf4 (cleavage and polyadenylation specific factor 4)
- Cpsf6 (cleavage and polyadenylation specific factor 6)
- Cpsf7 (cleavage and polyadenylation specific factor 7)
- Cstf1 (cleavage stimulation factor, 3' pre-RNA, subunit 1)
- Cstf2 (cleavage stimulation factor, 3' pre-RNA subunit 2)
- Cstf2t (cleavage stimulation factor, 3' pre-RNA subunit 2, tau)
- Cstf3 (cleavage stimulation factor, 3' pre-RNA, subunit 3)
- Ddx39a (DEAD box helicase 39a)
- Ddx39b (DEAD box helicase 39b)
- Ddx42 (DEAD box helicase 42)
- Ddx46 (DEAD box helicase 46)
- Ddx5 (DEAD box helicase 5)
- Dhx15 (DEAH-box helicase 15)
- Dhx38 (DEAH-box helicase 38)
- Dhx9 (DExH-box helicase 9)
- Dnajc8 (DnaJ heat shock protein family (Hsp40) member C8)
- Eif4a3 (eukaryotic translation initiation factor 4A3)
- Fip1l1 (factor interacting with PAPOLA and CPSF1)
- Fus (fused in sarcoma)
- Fyttd1 (forty-two-three domain containing 1)
- Gtf2f1 (general transcription factor IIF, polypeptide 1)
- Gtf2f2 (general transcription factor IIF, polypeptide 2)
- Hnrnpa1 (heterogeneous nuclear ribonucleoprotein A1)
- Hnrnpa2b1 (heterogeneous nuclear ribonucleoprotein A2/B1)
- Hnrnpa3 (heterogeneous nuclear ribonucleoprotein A3)
- Hnrnpc (heterogeneous nuclear ribonucleoprotein C)
- Hnrnpd (heterogeneous nuclear ribonucleoprotein D)
- Hnrnpf (heterogeneous nuclear ribonucleoprotein F)
- Hnrnph1 (heterogeneous nuclear ribonucleoprotein H1)
- Hnrnph2 (heterogeneous nuclear ribonucleoprotein H2)
- Hnrnpk (heterogeneous nuclear ribonucleoprotein K)
- Hnrnpl (heterogeneous nuclear ribonucleoprotein L)
- Hnrnpr (heterogeneous nuclear ribonucleoprotein R)
- Hnrnpu (heterogeneous nuclear ribonucleoprotein U)
- Htatsf1 (HIV TAT specific factor 1)
- Magoh (mago homolog, exon junction complex core component)
- Magohb (mago homolog B, exon junction complex core component)
- Ncbp1 (nuclear cap binding protein subunit 1)
- Ncbp2 (nuclear cap binding protein subunit 2)
- Nudt21 (nudix hydrolase 21)
- Pabpn1 (poly(A) binding protein, nuclear 1)
- Papola (poly (A) polymerase alpha)
- Papolg (poly(A) polymerase gamma)
- Pcbp1 (poly(rC) binding protein 1)
- Pcbp2 (poly(rC) binding protein 2)
- Pcf11 (PCF11 cleavage and polyadenylation factor subunit)
- Phf5a (PHD finger protein 5A)
- Poldip3 (polymerase (DNA-directed), delta interacting protein 3)
- Polr2a (polymerase (RNA) II (DNA directed) polypeptide A)
- Polr2b (polymerase (RNA) II (DNA directed) polypeptide B)
- Polr2c (polymerase (RNA) II (DNA directed) polypeptide C)
- Polr2d (polymerase (RNA) II (DNA directed) polypeptide D)
- Polr2e (polymerase (RNA) II (DNA directed) polypeptide E)
- Polr2f (polymerase (RNA) II (DNA directed) polypeptide F)
- Polr2g (polymerase (RNA) II (DNA directed) polypeptide G)
- Polr2h (polymerase (RNA) II (DNA directed) polypeptide H)
- Polr2i (polymerase (RNA) II (DNA directed) polypeptide I)
- Polr2k (polymerase (RNA) II (DNA directed) polypeptide K)
- Polr2l (polymerase (RNA) II (DNA directed) polypeptide L)
- Ppp1ca (protein phosphatase 1 catalytic subunit alpha)
- Ppp1cb (protein phosphatase 1 catalytic subunit beta)
- Ppp1r8 (protein phosphatase 1, regulatory subunit 8)
- Prpf40a (pre-mRNA processing factor 40A)
- Prr3 (proline-rich polypeptide 3)
- Ptbp1 (polypyrimidine tract binding protein 1)
- Puf60 (poly-U binding splicing factor 60)
- Rbbp6 (retinoblastoma binding protein 6, ubiquitin ligase)
- Rbm10 (RNA binding motif protein 10)
- Rbm17 (RNA binding motif protein 17)
- Rbm25 (RNA binding motif protein 25)
- Rbm39 (RNA binding motif protein 39)
- Rbm5 (RNA binding motif protein 5)
- Rbm8a (RNA binding motif protein 8a)
- Rbmx (RNA binding motif protein, X chromosome)
- Rnps1 (RNA binding protein with serine rich domain 1)
- Rps27a (ribosomal protein S27A)
- Sarnp (SAP domain containing ribonucleoprotein)
- Sf3a1 (splicing factor 3a, subunit 1)
- Sf3a2 (splicing factor 3a, subunit 2)
- Sf3a3 (splicing factor 3a, subunit 3)
- Sf3b1 (splicing factor 3b, subunit 1)
- Sf3b2 (splicing factor 3b, subunit 2)
- Sf3b3 (splicing factor 3b, subunit 3)
- Sf3b4 (splicing factor 3b, subunit 4)
- Sf3b5 (splicing factor 3b, subunit 5)
- Slu7 (SLU7 splicing factor homolog (S. cerevisiae))
- Smndc1 (survival motor neuron domain containing 1)
- Snrnp70 (small nuclear ribonucleoprotein 70 (U1))
- Snrpa (small nuclear ribonucleoprotein polypeptide A)
- Snrpa1 (small nuclear ribonucleoprotein polypeptide A')
- Snrpb (small nuclear ribonucleoprotein B)
- Snrpc (U1 small nuclear ribonucleoprotein C)
- Snrpd1 (small nuclear ribonucleoprotein D1)
- Snrpd2 (small nuclear ribonucleoprotein D2)
- Snrpd3 (small nuclear ribonucleoprotein D3)
- Snrpe (small nuclear ribonucleoprotein E)
- Snrpf (small nuclear ribonucleoprotein polypeptide F)
- Snrpg (small nuclear ribonucleoprotein polypeptide G)
- Snrpn (small nuclear ribonucleoprotein N)
- Srrm1 (serine/arginine repetitive matrix 1)
- Srrm2 (serine/arginine repetitive matrix 2)
- Srrt (serrate RNA effector molecule homolog (Arabidopsis))
- Srsf1 (serine and arginine-rich splicing factor 1)
- Srsf10 (serine and arginine-rich splicing factor 10)
- Srsf11 (serine and arginine-rich splicing factor 11)
- Srsf19 (serine and arginine rich splicing factor 19)
- Srsf2 (serine and arginine-rich splicing factor 2)
- Srsf3 (serine and arginine-rich splicing factor 3)
- Srsf5 (serine and arginine-rich splicing factor 5)
- Srsf7 (serine and arginine-rich splicing factor 7)
- Srsf9 (serine and arginine-rich splicing factor 9)
- Sugp1 (SURP and G patch domain containing 1)
- Sympk (symplekin)
- Tcerg1 (transcription elongation regulator 1 (CA150))
- Thoc1 (THO complex 1)
- Thoc2 (THO complex 2)
- Thoc3 (THO complex 3)
- Thoc6 (THO complex 6)
- Thoc7 (THO complex 7)
- Tra2b (transformer 2 beta)
- Tut1 (terminal uridylyl transferase 1, U6 snRNA-specific)
- U2af1 (U2 small nuclear ribonucleoprotein auxiliary factor (U2AF) 1)
- U2af1l4 (U2 small nuclear RNA auxiliary factor 1-like 4)
- U2af2 (U2 small nuclear ribonucleoprotein auxiliary factor (U2AF) 2)
- U2surp (U2 snRNP-associated SURP domain containing)
- Uba52 (ubiquitin A-52 residue ribosomal protein fusion product 1)
- Uba52rt (ubiquitin A-52 residue ribosomal protein fusion product 1, retrotransposed)
- Ubb (ubiquitin B)
- Ubc (ubiquitin C)
- Upf3b (UPF3 regulator of nonsense transcripts homolog B (yeast))
- Wdr33 (WD repeat domain 33)
- Ybx1 (Y box protein 1)
- Zc3h11a (zinc finger CCCH type containing 11A)

Gene list: REACTOME_MRNA_3_END_PROCESSING
mRNA 3'-end processing
Exact source: R-MMU-72187
